Organism: Mus musculus
Source: PanglaoDB
Organ: Parathyroid glands
Germ layer: Endoderm

Canonical markers (8):
Casr Cyp27b1 Fgfr1 Kl Lrp2 Pth Rab3a Vdr

Cell type: Parathyroid chief cells
